Organism: Homo sapiens
Source: Harmonizome dataset GeneRIF Biological Term Annotations
Set type: biological term
Association: gene-biological term associations from literature-supported statements describing functions of genes
Measurement: association by literature curation

Genes (25):
STAT5B, EGF, GRB2, FLT1, KRAS, MIR134, FGFR3, GRK2, MERTK, LGALS1, PROS1, SPRY1, ERBB2, IGF1R, FLT3, AKT1, IL17RD, LRIG1, MSR1, CSF1R, DYRK1A, PREX1, MAPK14, EGFR, PTPN1

Gene set: rtk
